Organism: Arabidopsis thaliana
Source: Plant Cistrome DAP-seq (O'Malley et al. 2016) (part 2 of 2)
Assay: DAP-seq on PCR-amplified, unmethylated leaf genomic DNA
Peaks: 11563
Target rule: peak summit from 1,000 bp upstream to 200 bp downstream of the gene start

Genes with a peak near their start, continued:
AT4G16510, AT4G16563, AT4G16630, AT4G16650, AT4G16710, AT4G16800, AT4G16835, AT4G16840, AT4G17215, AT4G17280, AT4G17590, AT4G17660, AT4G17690, AT4G17700, AT4G17910, AT4G17940, AT4G17998, AT4G18000, AT4G18250, AT4G18255, AT4G18460, AT4G18465, AT4G18501, AT4G18670, AT4G18900,
AT4G18950, AT4G19095, AT4G19220, AT4G19370, AT4G19460, AT4G19520, AT4G19645, AT4G19860, AT4G19865, AT4G19925, AT4G19970, AT4G19985, AT4G20000, AT4G20080, AT4G20100, AT4G20430, AT4G20460, AT4G20470, AT4G20770, AT4G20920, AT4G20930, AT4G21010, AT4G21020, AT4G21140, AT4G21170,
AT4G21213, AT4G21240, AT4G21580, AT4G21720, AT4G22030, AT4G22230, AT4G22320, AT4G22470, AT4G22530, AT4G22630, AT4G22640, AT4G22650, AT4G22750, AT4G22754, AT4G22840, AT4G22850, AT4G22960, AT4G23440, AT4G23460, AT4G23470, AT4G23510, AT4G23515, AT4G23520, AT4G23610, AT4G23720,
AT4G23740, AT4G23860, AT4G23895, AT4G23915, AT4G23970, AT4G24050, AT4G24090, AT4G24130, AT4G24160, AT4G24265, AT4G24290, AT4G24300, AT4G24310, AT4G24320, AT4G24370, AT4G24380, AT4G24550, AT4G24780, AT4G25030, AT4G25070, AT4G25090, AT4G25170, AT4G25315, AT4G25320, AT4G25370,
AT4G25390, AT4G25435, AT4G25580, AT4G25660, AT4G25670, AT4G25672, AT4G25680, AT4G25707, AT4G25740, AT4G25845, AT4G25920, AT4G26055, AT4G26380, AT4G26480, AT4G26550, AT4G26770, AT4G26810, AT4G26880, AT4G26940, AT4G27050, AT4G27120, AT4G27190, AT4G27270, AT4G27300, AT4G27390,
AT4G27400, AT4G27480, AT4G27620, AT4G27640, AT4G27657, AT4G27740, AT4G27745, AT4G27810, AT4G27840, AT4G27850, AT4G27852, AT4G28150, AT4G28160, AT4G28330, AT4G28380, AT4G28440, AT4G28450, AT4G28460, AT4G28703, AT4G28706, AT4G28780, AT4G29260, AT4G29450, AT4G29490, AT4G29735,
AT4G30020, AT4G30150, AT4G30170, AT4G30310, AT4G30370, AT4G30380, AT4G30490, AT4G30640, AT4G31000, AT4G31020, AT4G31130, AT4G31200, AT4G31210, AT4G31280, AT4G31460, AT4G31650, AT4G31760, AT4G31875, AT4G31930, AT4G32060, AT4G32105, AT4G32360, AT4G32378, AT4G32380, AT4G32390,
AT4G32460, AT4G32630, AT4G32680, AT4G32870, AT4G32924, AT4G32960, AT4G32970, AT4G33060, AT4G33080, AT4G33100, AT4G33280, AT4G33290, AT4G33540, AT4G33565, AT4G33590, AT4G33620, AT4G33730, AT4G33760, AT4G33820, AT4G33830, AT4G33910, AT4G33985, AT4G34150, AT4G34180, AT4G34330,
AT4G34380, AT4G34420, AT4G34480, AT4G34500, AT4G34550, AT4G34630, AT4G34880, AT4G35070, AT4G35500, AT4G35733, AT4G36010, AT4G36140, AT4G36150, AT4G36197, AT4G36210, AT4G36390, AT4G36470, AT4G36500, AT4G36510, AT4G36660, AT4G36700, AT4G36945, AT4G36960, AT4G36970, AT4G37100,
AT4G37180, AT4G37480, AT4G37550, AT4G37700, AT4G37710, AT4G37950, AT4G38060, AT4G38140, AT4G38260, AT4G38350, AT4G38370, AT4G38405, AT4G38410, AT4G38480, AT4G38820, AT4G39230, AT4G39235, AT4G39280, AT4G39560, AT4G39630, AT4G39820, AT4G39830, AT4G39900, AT4G39952, AT4G40011,
AT4G40065, AT4G40080, AT5G01130, AT5G01350, AT5G01570, AT5G01670, AT5G01710, AT5G01712, AT5G01732, AT5G01750, AT5G01890, AT5G01950, AT5G01960, AT5G01970, AT5G01980, AT5G02330, AT5G02420, AT5G02530, AT5G02670, AT5G02680, AT5G02815, AT5G03000, AT5G03140, AT5G03320, AT5G03370,
AT5G03380, AT5G03390, AT5G03445, AT5G03495, AT5G03580, AT5G03590, AT5G03600, AT5G03900, AT5G03905, AT5G04045, AT5G04730, AT5G04760, AT5G05040, AT5G05060, AT5G05190, AT5G05230, AT5G05300, AT5G05310, AT5G05400, AT5G05710, AT5G06120, AT5G06125, AT5G06330, AT5G06360, AT5G06450,
AT5G06470, AT5G06480, AT5G06490, AT5G06540, AT5G06560, AT5G06660, AT5G06990, AT5G07330, AT5G07360, AT5G07380, AT5G07620, AT5G07650, AT5G07740, AT5G07770, AT5G07940, AT5G08310, AT5G08350, AT5G08430, AT5G08450, AT5G08460, AT5G08480, AT5G08520, AT5G08630, AT5G08650, AT5G08660,
AT5G09270, AT5G09630, AT5G09880, AT5G10040, AT5G10130, AT5G10150, AT5G10310, AT5G10340, AT5G10400, AT5G10410, AT5G10455, AT5G10460, AT5G10504, AT5G10530, AT5G10540, AT5G10560, AT5G10605, AT5G10660, AT5G10690, AT5G10695, AT5G10740, AT5G10820, AT5G10830, AT5G10880, AT5G10890,
AT5G11080, AT5G11130, AT5G11140, AT5G11220, AT5G11250, AT5G11325, AT5G11360, AT5G11500, AT5G11620, AT5G11830, AT5G11880, AT5G11910, AT5G11970, AT5G12120, AT5G12300, AT5G12340, AT5G12400, AT5G13400, AT5G13890, AT5G13900, AT5G13940, AT5G13950, AT5G13970, AT5G13980, AT5G14020,
AT5G14030, AT5G14210, AT5G14230, AT5G14260, AT5G14430, AT5G14470, AT5G14495, AT5G14700, AT5G14710, AT5G14980, AT5G15030, AT5G15550, AT5G15870, AT5G15880, AT5G16060, AT5G16110, AT5G16140, AT5G16170, AT5G16210, AT5G16375, AT5G16470, AT5G16700, AT5G16800, AT5G16810, AT5G16870,
AT5G16880, AT5G16940, AT5G16950, AT5G17110, AT5G17165, AT5G17262, AT5G17570, AT5G17680, AT5G17910, AT5G17970, AT5G18210, AT5G18360, AT5G18370, AT5G18500, AT5G18630, AT5G18661, AT5G19070, AT5G19172, AT5G19210, AT5G19221, AT5G19230, AT5G19240, AT5G19290, AT5G19300, AT5G19350,
AT5G19390, AT5G19670, AT5G19700, AT5G19710, AT5G19750, AT5G20030, AT5G20050, AT5G20060, AT5G20660, AT5G20950, AT5G21090, AT5G22270, AT5G22390, AT5G22560, AT5G22840, AT5G22920, AT5G23027, AT5G23170, AT5G23340, AT5G23405, AT5G23510, AT5G23520, AT5G23900, AT5G23903, AT5G23970,
AT5G23989, AT5G24040, AT5G24170, AT5G24220, AT5G24240, AT5G24250, AT5G24316, AT5G24610, AT5G24940, AT5G25040, AT5G25050, AT5G25080, AT5G25170, AT5G25320, AT5G25422, AT5G25440, AT5G25450, AT5G25530, AT5G25640, AT5G25770, AT5G25820, AT5G25860, AT5G25930, AT5G25970, AT5G26050,
AT5G26180, AT5G26300, AT5G26830, AT5G27010, AT5G27020, AT5G27238, AT5G27490, AT5G27495, AT5G27760, AT5G28040, AT5G28210, AT5G28295, AT5G28320, AT5G28630, AT5G28660, AT5G28823, AT5G28830, AT5G29054, AT5G29210, AT5G32440, AT5G32450, AT5G33330, AT5G35230, AT5G35320, AT5G35380,
AT5G35475, AT5G35526, AT5G35560, AT5G35732, AT5G35735, AT5G35740, AT5G36925, AT5G36930, AT5G36980, AT5G37210, AT5G37240, AT5G37450, AT5G37480, AT5G37650, AT5G37730, AT5G37860, AT5G37980, AT5G38020, AT5G38160, AT5G38210, AT5G38212, AT5G38250, AT5G38270, AT5G38340, AT5G38440,
AT5G38600, AT5G38610, AT5G38900, AT5G38905, AT5G38990, AT5G39000, AT5G39020, AT5G39090, AT5G39365, AT5G39370, AT5G39580, AT5G39581, AT5G39770, AT5G39850, AT5G39990, AT5G40080, AT5G40090, AT5G40100, AT5G40320, AT5G40348, AT5G40510, AT5G40540, AT5G40590, AT5G40595, AT5G40680,
AT5G40690, AT5G40800, AT5G40855, AT5G40860, AT5G40980, AT5G40981, AT5G41071, AT5G41100, AT5G41140, AT5G41170, AT5G41280, AT5G41290, AT5G41300, AT5G41310, AT5G41540, AT5G41660, AT5G41670, AT5G41675, AT5G41680, AT5G41860, AT5G41920, AT5G42010, AT5G42325, AT5G42330, AT5G42420,
AT5G42440, AT5G42740, AT5G42830, AT5G42895, AT5G42905, AT5G42950, AT5G43040, AT5G43100, AT5G43175, AT5G43211, AT5G43260, AT5G43720, AT5G43730, AT5G43755, AT5G43960, AT5G44065, AT5G44090, AT5G44350, AT5G44375, AT5G44380, AT5G44400, AT5G44470, AT5G44550, AT5G44568, AT5G44585,
AT5G44600, AT5G44660, AT5G44840, AT5G44910, AT5G44920, AT5G44970, AT5G44990, AT5G45000, AT5G45020, AT5G45660, AT5G45670, AT5G45760, AT5G45780, AT5G46070, AT5G46325, AT5G46510, AT5G46580, AT5G46650, AT5G46780, AT5G46915, AT5G46920, AT5G46950, AT5G46960, AT5G47290, AT5G47300,
AT5G47635, AT5G47700, AT5G47710, AT5G47730, AT5G47740, AT5G47860, AT5G47940, AT5G47950, AT5G47970, AT5G47980, AT5G48175, AT5G48280, AT5G48290, AT5G48440, AT5G48540, AT5G48560, AT5G48605, AT5G48657, AT5G48660, AT5G48675, AT5G48690, AT5G48730, AT5G48750, AT5G48770, AT5G48780,
AT5G49525, AT5G49555, AT5G49680, AT5G49760, AT5G49920, AT5G49990, AT5G50000, AT5G50030, AT5G50220, AT5G50860, AT5G50880, AT5G50890, AT5G51030, AT5G51160, AT5G51180, AT5G51270, AT5G51300, AT5G51340, AT5G51380, AT5G51400, AT5G51410, AT5G51470, AT5G51590, AT5G51620, AT5G51680,
AT5G51730, AT5G51800, AT5G51880, AT5G52140, AT5G52530, AT5G52800, AT5G52810, AT5G52815, AT5G52820, AT5G52840, AT5G52965, AT5G52970, AT5G53030, AT5G53050, AT5G53070, AT5G53110, AT5G53320, AT5G53330, AT5G53486, AT5G53742, AT5G53910, AT5G53940, AT5G53990, AT5G54062, AT5G54170,
AT5G54220, AT5G54240, AT5G54370, AT5G54460, AT5G54480, AT5G54700, AT5G54720, AT5G54760, AT5G54780, AT5G54790, AT5G54850, AT5G54855, AT5G54860, AT5G55055, AT5G55060, AT5G55100, AT5G55131, AT5G55132, AT5G55350, AT5G55440, AT5G55560, AT5G55600, AT5G55610, AT5G55855, AT5G56200,
AT5G56260, AT5G56350, AT5G56369, AT5G56452, AT5G56480, AT5G56570, AT5G56610, AT5G57000, AT5G57010, AT5G57040, AT5G57230, AT5G57500, AT5G57535, AT5G57580, AT5G57747, AT5G57750, AT5G57760, AT5G57820, AT5G58110, AT5G58400, AT5G58412, AT5G58595, AT5G58610, AT5G58660, AT5G58720,
AT5G58740, AT5G58750, AT5G58784, AT5G58787, AT5G58800, AT5G58840, AT5G59170, AT5G59190, AT5G59260, AT5G59270, AT5G59330, AT5G59350, AT5G59410, AT5G59450, AT5G59490, AT5G59500, AT5G59650, AT5G59680, AT5G59700, AT5G59770, AT5G59790, AT5G59990, AT5G60000, AT5G60010, AT5G60250,
AT5G60280, AT5G60310, AT5G60320, AT5G60350, AT5G60400, AT5G60530, AT5G60615, AT5G60710, AT5G60720, AT5G60750, AT5G61260, AT5G61370, AT5G61470, AT5G61550, AT5G61560, AT5G61660, AT5G62110, AT5G62150, AT5G62260, AT5G62420, AT5G62440, AT5G62460, AT5G62770, AT5G62930, AT5G63168,
AT5G63180, AT5G63195, AT5G63200, AT5G63340, AT5G63490, AT5G63500, AT5G63900, AT5G64100, AT5G64180, AT5G64190, AT5G64540, AT5G64541, AT5G64710, AT5G64790, AT5G64830, AT5G64950, AT5G65166, AT5G65180, AT5G65220, AT5G65260, AT5G65480, AT5G65490, AT5G65495, AT5G65750, AT5G65980,
AT5G65990, AT5G66240, AT5G66260, AT5G66270, AT5G66390, AT5G66480, AT5G66490, AT5G66530, AT5G66590, AT5G66670, AT5G66675, AT5G66790, AT5G66860, AT5G66910, AT5G67010, AT5G67020, AT5G67220, AT5G67410, AT5G67411, AT5G67630, AT5MAT, ATAF2, ATAUX2-11, ATB' GAMMA, ATBET12,
ATBFRUCT1, ATCS, ATE1, ATECP31, ATERDJ2B, ATG2, ATHAL3B, ATL15, ATL63, ATL9, ATMND1, ATPMEPCRC, ATPQ, ATR2, ATRBP45C, ATS1, ATS2, ATSAC1B, ATSYTF, AUD1, AUG1, AXR4, AZG1, B120, B73,
BAK1, BAM7, BAP2, BBX13, BBX30, BBX32, BCA6, BET9, BETAG4, BFT, BG1, BGAL17, BGLU16, BGLU27, BHLH100, BIA1, BIK1, BIN2, BIO1, BIP2, BIR1, BME3, BPC3, BPEp, BPM5,
BRG3, BRIZ1, BSK1, BSK10, BSK2, BSK5, BSL1, BSU1, BXL3, BZIP17, bZIP2, BZIP49, BZIP60, CAD1, CAD6, CAD9, CAF1a, CAF1b, CAM2, CAM3, CAM9, Cand6, CARA, CARB, CAT2,
CAT8, CAX4, CAX5, CB5-C, CB5-E, CBL6, CBL7, CBP60G, CBSX4, CCOAMT, CCoAOMT1, CCP3, CCR1, CCR4, CCX4, CDC27a, CDEF1, CDI, CDPK19, CEF, CEN2, CER2, CERK1, CFM2, CGL1,
CH1, CHI, CHIA, CHR1, CHR17, chr31, CHX16, CHX20, CHX26, CHX27, CHX6A, CHX9, CID5, CINV2, CIPK13, CIPK15, CIPK21, CK1, CKB3, ckl4, CKX4, CKX6, CLE17, CLE41, CLE43,
CLE44, CLPP5, CLPP6, CLT1, CLV1, CM2, CML37, CNBT1, CNGC11, CNGC14, CNGC17, CNGC3, CNGC8, CNX5, COBL7, COPT5, COX19-2, CP1, CP12-1, CPC, CPI1, CPK30, CPK6, CPK7, cPT1,
CRCK1, CRCK3, CRF5, CRK10, CRK11, CRK13, CRK14, CRK18, CRK19, CRK23, CRK25, CRK26, CRK3, CRK31, CRK32, CRK34, CRK37, CRK5, CRK6, CRL2, CS26, CSLA14, CSLB01, CSLD5, CSN5A,
CSN5B, CTC1, CTEXP, CUC3, CW9, CXE13, CXE20, CYCA2;3, CYCB1;5, CYCB2;2, CYCB2;4, CYCD2;1, CYCD3;3, CYP38, CYP59, CYP704A2, CYP705A1, CYP705A12, CYP705A13, CYP705A19, CYP705A2, CYP705A20, CYP705A22, CYP705A23, CYP705A25,
CYP705A27, CYP705A28, CYP705A32, CYP705A33, CYP705A4, CYP705A5, CYP705A6, CYP705A8, CYP705A9, CYP709B1, CYP71, CYP71A14, CYP71A20, CYP71B2, CYP71B26, CYP71B34, CYP71B7, CYP721A1, CYP76C7, CYP76G1, CYP78A8, CYP81D1, CYP81D3, CYP81D5, CYP81D7,
CYP81D8, CYP81K1, CYP81K2, CYP82C2, CYP82C3, CYP82C4, CYP83A1, CYP86A2, CYP96A13, CYP96A15, CYP96A5, CYT1, D-CDES, D2HGDH, DABB1, DAF1, DAN1, DAR6, DCP5, DEG10, DEK1, DEL1, DEL3, DFR, DG1,
DHAR1, DIN10, DIN2, DL1, DL1B, DL1C, DLAH, DMP2, DMT2, DOF4.7, DOGT1, DRD1, DREB1A, DREB2C, DRIP1, DSS1(V), DTA4, DUF6, DUR3, DWF4, DWF5, ECA2, ECHIA, EDA11, EDA18,
EDA3, EDA35, EDA36, EDA39, EDA8, EDL3, EDS5, EER4, EHD2, EIF4B1, eIFiso4G1, ELF4, ELF4-L4, ELF5A-3, EM1, emb1027, EMB1290, emb1381, emb1513, emb1967, EMB2024, EMB2421, EMB2656, emb2739, EMB2744,
emb2746, EMB2766, EMB2768, EMB2788, EMB2816, EMB3123, EMB3127, EMB3129, EMB3137, EMB3147, EML1, ENDO2, ENGase85A, ENGase85B, ENODL5, ENODL9, ENP, ENT1, ENT4, EP1, EP3, EPC1, EPF1, ERCC1, ERD5,
ERF1-3, ERF53, ERF9, ERO1, ERO2, ERS, ESP, ET2, ETG1, EXLA3, EXO70C1, EXO70C2, EXO70E2, EXO70F1, EXO70H1, EXO70H2, EXO70H7, EXPA23, EXPA25, EXPB1, EXPB4, EXT6, FAH1, FBH1, FBW2,
FCLY, FD3, FDM1, Fes1B, FEY, FEZ, FH19, FH4, FH8, FIM1, FKBP15-2, FKF1, FLA14, FLOT1, FLS1, FLS4, FMO GS-OX1, FQR1, FRD3, FRK1, FRO3, FRS4, FRU, FRUCT5, FSD3,
FUS3, FUT10, FUT4, FUT6, FUT8, G18F, G3Pp3, G6PD4, GA2OX4, GAD4, GalAK, GAMMA CAL1, GAMMA-H2AX, GASA4, GATA13, GATA16, GATA27, GATA3, GATA6, GAUT6, GAUT7, GB1, GBF1, GCL2, GCS1,
GER1, GER2, GGH2, GGPS4, GH3.17, GH3.9, GH9B1, GH9B10, GH9B16, GH9B17, GH9B6, GL22, GL3, GLB1, GLB3, GLDH, GLIP4, GLIP5, GLOX1, GLP5, GLR1.1, GLR1.3, GLR2.1, GLR2.3, GLR3.3,
GLTP2, GMD1, GONST4, GOS11, GPAT1, GPAT3, GPAT9, GPCR, GRF5, GRF6, GRP14, GRP19, GRP4, GRX480, GS2, GSA1, GSA2, GSL09, GSO1, GSTF7, GSTT3, GSTU10, GSTU28, GSTU3, GSTU5,
GSTU8, GSTZ1, GTF2H2, GTR1, GTR2, GulLO4, GUT2, HA7, HAC4, HAE, HAL3A, HAOX1, HAP6, HAT22, HAT3, HB-7, HB1, HB17, HB18, HB24, HB26, HB4, HBP5, HCEF1, HCF107,
HCF208, HCHIB, HD1, HDA3, HDK, HEMA2, hemb2, HEME1, HEMG2, HINT4, HIT1, HLECRK, HLL, HMA5, HMGB3, HMGB4, HMT-1, HO4, HR3, HRB1, HRS1, HSL1, HSP17.6A, HSP23.6-MITO, Hsp70-2,
HVA22C, HVA22G, HVA22J, HXK1, HXK2, HYD1, HYR1, I-2, IAA14, IAA2, IAA30, IAR4, ICK3, IDD1, IDD2, IDL1, IDL3, IDN2, IGMT1, IGMT2, IIL1, IKU2, ILA, ILL2, ILL3,
ILR2, INT3, INT4, IOS1, iPGAM1, iPGAM2, IPK1, IPK2a, IPP2, IQD11, IQD18, IQD23, IQD24, IQD31, IRE1A, IRT1, IRX1, IRX14-L, IRX15-L, ISI1, ISU1, IWS1, J3, JAL22, JAX1,
JAZ1, KAC1, KAI2, KAT3, KCS10, KCS17, KCS7, Kin3, KNAT1, KNATM, KOR2, KT1, KTI1, KU80, KUP6, KUP7, LAC10, LAC17, LAC8, LACS3, LACS4, LAG13, LAP6, LARP6a, LARP6c,
LBD19, LBD26, LCD, LCR12, LCR21, LCR24, LCR29, LCR36, LCR37, LCR38, LCR39, LCR43, LCR47, LCR59, LCR60, LCR61, LCR63, LCV3, LDOX, LEA, LEA14, LEA3, LECRKA4.1, LECRKA4.3, LHCA2,
LHCB3, LHT7, LHY, LigB, LIL3:1, LIP1, LOG2, LOG3, LOG4, LOG5, LOH1, LOL2, LOV1, LPA1, LPAT4, LPPepsilon1, LPPepsilon2, LpxD1, LQY1, LRX1, LSF1, LSM3A, LTP12, LUH, LUL3,
LUL4, LURP1, LUT2, LYK4, LYK5, LYM1, LYM2, LYM3, MAF5, MAP1B, MAP65-2, MAPKKK14, MAPKKK5, MC2, MC3, MC7, MEA, MEB2, MED10A, MED6, MEE16, MEE32, MEE38, MEE39, MEE66,
MEF3, MEK1, MES13, MES14, MES4, MES6, MET1, MGH3, MIF3, MIM, MIPS1, MIR156e, MIR157c, MIR158a, MIR166b, MIR166e, MIR168b, MIR173, MIR319a, MIR390a, MIR391, MIR395f, MIR399a, MIR407, MIR773a,
MIR778, MIR779, MIR780, MIR829, MIR870, MKK2, MKK4, MKS1, MLO12, MLO14, MLO15, MLO2, MMD1, MMZ2, MO1, MORF4, MOT1, MPK15, MPK17, MPK2, MPK20, MPK6, MRPL11, MS2, MSRA5,
MSRB2, MTHFR1, mtHsc70-1, MTM2, MTP11, MUR1, MUR4, MVD1, MYA1, MYB1, MYB10, MYB102, MYB107, MYB108, MYB12, MYB120, MYB15, MYB16, MYB19, MYB2, MYB23, MYB25, MYB3R-3, MYB4, MYB41,
MYB4R1, MYB50, MYB58, MYB6, MYB61, MYB76, MYB9, MYB98, NAC001, NAC016, NAC020, NAC032, NAC044, NAC052, NAC101, NAC102, NADP-ME4, NAI2, NAK, NAS2, NAXT1, NBR1, NCS1, NdhS, NDL2,
NDPK2, NDT1, NEK4, Nek7, NF-YB12, NF-YB2, NF-YC8, NFC5, NFD1, NFU1, NGA1, NGA2, NHL8, NHO1, NiaP, NIP2;1, NIP3;1, NIP4;1, NIP4;2, NIP5;1, NIP6;1, NIT3, NLA, NodGS, NOXY2,
NP1, nPAP, NPC1, NPC3, NPL41, NPR1, NPR3, NPR4, NPY5, NRAMP5, NRPB12, NRPD2B, NRPD4, NS1, NSF, NSI, NSL1, NTMC2T4, NTMC2T6.1, NTRC, NUC-L2, NUDT10, NUDT20, NUDT3, NUDT5,
NUDT6, NUDX1, NUDX25, NUDX27, NVL, NYE1, OASA2, OASC, OBE1, OCT2, OCT6, OEP7, OFP16, OFP4, OGG1, OLI2, OPCL1, OPT1, OPT6, ORP1A, ORP3C, ORP4A, ORP4B, OTP80, OTP86,
OTP87, OVA5, OWL1, P4H5, PA200, PAB2, PAKRP1, PAM68, PANK2, PAO4, PAP1, PAP14, PAP7, PAP9, PAPS3, PARP2, PAT1, PBCP, PBL1, PCB2, PDE149, PDE312, PDE334, PDE337, PDIL1-2,
PDIL1-3, PDIL2-2, PDK, PDS3, PDV2, PDX2, PE11, pEARLI4, PEN2, PEN3, PEP7, PEPKR1, PER4, PER64, PERK9, PES2, PETC, PEX11A, PEX11C, PEX11D, PEX19-1, PFD6, PFI, PGGT-I, PGIP1,
PGLP2, PGR5-LIKE A, PGSIP4, PH1, PHB3, PHO2, PHS1, PHT1;1, PHT1;2, PHT1;9, PHT4;3, PHT4;6, PI4K GAMMA 1, PIP5K3, PIP5K9, PIRL1, PIRL2, PIRL6, PK1, PK3, PLA2A, PLDBETA1, PLDGAMMA3, PLL2, PLL3,
PLL5, PME2, PME44, PMEI5, PMI15, PnsL2, POD1, POLA2, Pol{lambda}, PP2-A3, PP2-A5, PP2-A7, PP2-B13, PP2-B2, PP2-B5, PP2-B6, PP2C5, PP5.2, PPa4, PPC1, PPC4, PPD5, PPI2, pPLAIIIbeta, PPX2,
PR4, PRA1.A3, PRA1.G2, PRD3, PRK1, PRL, PROPEP1, PROPEP3, PROPEP4, PROT2, ProT3, PRP4, PRP40A, PRR7, PRS2, PRS3, PRX52, PSAD-2, PSBQ-2, PSBW, PSD1, PSD2, PSK1, PSK3, PSK6,
PSRP3/1, PSY1, PSY1R, PTAC12, PTAC15, PTAC18, PTAC3, PTR4, PUB12, PUB14, PUB17, PUB23, PUB54, PUM13, PUM14, PUM23, PUM6, PUP10, PUP12, PUP14, PUP18, PUP19, PUP7, PUP8, PUX2,
PWP2, PYD2, PYL3, PYL7, PYRB, QSOX1, QWRF7, RABA1b, RABA1e, RABA4a, RABA5a, RABA6a, RABA6b, RABH1e, RAC6, RAD51, RALFL18, RALFL21, RALFL22, RALFL27, RALFL30, RALFL31, RANBP1, RAP2.10, RAP2.7,
RAP2.9, RAPTOR2, RAV2, RbcX1, RBK2, RBL6, RBOHD, RCD1, RD28, RDH2, RDUF1, RecQl3, REM1, REM22, RFC3, RFI2, RGF7, RGLG2, RGXT2, RHD3, RHF1A, RHL2, RHM1, RHS12, RHS19,
RIN13, RIN3, RIN4, RK3, RKD3, RKD4, RKF1, RKP, RL1, RLP13, RLP14, RLP15, RLP2, RLP22, RLP30, RLP36, RLP38, RLP5, RLP51, RLP52, RLP9, RNS2, ROF1, ROPGEF1, ROPGEF4,
ROPGEF5, ROPGEF6, ROT3, RPA70D, RPB5E, RPL12-C, RPL24A, RPL4, RPM1, RPS1, RPS14, RPS15, rps15ab, RPS2, RPT2a, RPT6A, RR10, RRP41L, RRS1, RSH3, RSH4, RTFL11, RTFL22, RTFL4, RTL1,
RTL2, RWA2, S1P, S6K2, SAC3B, SAE1A, SAE2, SAG20, SAG24, SAP10, SAPX, SARA1A, SAUL1, SAUR21, SBH2, SBT3.3, SCAR4, SCE1, SCL13, SCN1, SCP2, SCPL15, scpl16, SCPL19, scpl23,
scpl26, SCPL27, scpl29, scpl46, SCRL12, SCRL19, SCRL20, SCRL21, SCRL9, SD1-29, SD2-5, SDG21, SDH1-2, SDH2-3, SDHAF2, SDN2, SDR3, SDR5, SEC, SEC14, SEF, SEN2, SEP1, SERAT2;1, SERK5,
SETH2, SHB1, SIB2, SIEL, SIG2, SIGA, SIP1A, SK1, SK13, SK32, SKdZeta, SKL1, sks4, SKS6, SLAH4, SLK1, SLK3, SLP1, SLY2, smB, SMC6A, SMP1, SMT2, SMZ, SNAP33,
SNOR37-2, SOBIR1, SOFL1, SOG1, SOL1, SOT12, SP1L3, SP1L4, SPHK1, SPHK2, SPI, SPL1, SPL12, SPPA, SPPL4, SPS1F, SPT42, SPY, SRF2, SRF5, SRFR1, SRS2, SS2, SS3, STN7,
STOP1, STP1, STT3A, SUB1, SULTR1;1, SULTR1;2, SULTR3;1, SULTR3;2, SULTR3;5, SUMO3, SUT2, SUVH4, SUVR1, SUVR2, SVL2, SWEET2, SWEET8, SWI3C, SWP, SYN1, SYN4, SYP111, SYP112, SYP121, SYP125,
SYP32, SYP42, SYP73, SZF1, TAF11, TAF4B, TAG1, TAP46, TAPX, TAS1C, TAS2, TAS3, TAT7, TBL1, TBL15, TBL2, TBL27, TBL30, TBL32, TBL45, TCP11, TCP20, TDR1, TEJ, TEL1,
TET12, TET13, TFL1, TGA6, TGG1, TH8, THH1, THO7, TI1, TIF3H1, TIP1, TLP10, TMKL1, TMM, TMT3, TO1, TOM22-I, TOM22-V, TOM3, TOP1BETA, TOP3A, TOPP2, TPP, TPPC, TPR1,
TPS10, TRFL10, TRM18, TRM3, TRM5, TRX-M4, TRX2, TRX5, TRY, TSBtype2, TSD2, TSPO, TT10, TT12, TT2, TT8, TTA1, TTL3, TTL4, U12, U2.2, U2.5, UBA 2, UBC33, UBP11,
UBP1B, UBP24, UCC2, UCC3, UCP3, UF3GT, UGT71C5, UGT71D1, UGT72B3, UGT73B2, UGT76C1, UGT76C2, UGT84A1, UGT84A2, UGT84A4, UGT84B1, UGT85A2, UGT88A1, UKL2, ULP1A, ULP1B, UMAMIT37, UMAMIT45, UPL1, UPS1,
UPS3, URE, UREG, UTR1, UTR3, UTr7, UVH1, UVH3, UVR8, UXS6, VAMP711, VAMP725, VAP27-1, VCL1, VGDH1, VHA-E3, VIIIA, VIK, VIP5, VLN4, VMA10, VPS26A, VPS45, VRN5, VSP1,
VSR5, VSR6, VTC5, WAK2, WAKL10, WAKL2, WAKL4, WAKL5, WAKL6, WAVE5, WAVH2, WDR5b, WOL, WOX14, WOX4, WRKY11, WRKY12, WRKY15, WRKY19, WRKY22, WRKY25, WRKY26, WRKY27, WRKY29, WRKY30,
WRKY33, WRKY35, WRKY36, WRKY40, WRKY41, WRKY42, WRKY45, WRKY47, WRKY50, WRKY53, WRKY55, WRKY7, WRKY8, WRKY9, WTF1, XBAT34, XEG113, XGD1, XIH, XLG2, XRCC4, XSP1, XTH12, XTH13, XTH18,
XTH2, Y14, YDA, YLS2, YLS7, YLS8, YLS9, YSL4, YSL7, YSL8, YUC8, YUC9, ZAC, ZAR1, ZAT11, ZFP5, ZIGA4, ZIP11, ZIP2, ZIP8, ZPR4, ZWI

Regulon: WRKY24 binding targets
Family: WRKY
Product: WRKY DNA-binding protein 24
GEO sample: GSM1925694
